GO0052848 inositol 3 5 bisdiphosphate 2 3 4 6 tetrakisphosphate 5 diphosphatase activity
Homo sapiens, miEAA, miRWalk GO mature

microRNAs (5):
- hsa-miR-16-5p
- hsa-let-7f-5p
- hsa-let-7a-5p
- hsa-miR-30c-5p
- hsa-miR-766-3p
